Relations of Homo sapiens DCDC2 in MSigDB transcription factor motif sets, through Pathway Commons

DCDC2 has its expression controlled by MAZ.